Kinase: DAPK3 (death associated protein kinase 3)
Species: Homo sapiens
Database: KEA3, GTEx.coexp library
Content: genes co-expressed with the kinase across GTEx samples

Co-expressed genes (300):
MOB2, IGSF9B, POPDC2, SORBS1, SBDS, COL4A2-AS1, MSRB3, ENAH, VIPR2, FOXF1, FOXJ2, PPP1R12A, SLMAP, ITGB1BP2, PACERR, PKIG, TLN1, HOXA4, SERTAD4-AS1, TEAD3, PCDH7, FBXO30, TCF7L1, KIF13A, CBY1,
ANO6, SETD1B, C1QTNF2, HOXB2, FHL1, CSRP1, RBPMS2, SYNM, NR1H2, SLC39A13, GUCY1A1, SLC29A1, DCHS1, ADCY5, FOXF2, SH3RF3, POPDC1, PGM5, CTF1, MYL9, FLNA, ABL1, HAND2-AS1, AFAP1, BCL7B,
PDLIM5, NT5DC3, PLEKHO1, THOC5, TSPAN2, CORO1C, ADAM19, RAP1A, ARHGEF39, PDE5A, GEM, HMCN1, SMTN, MYL6, MED27, TIMM44, COL6A2, VCL, HSPB2, MAST2, ITGA5, PCSK7, DIP2C, REXO2, JPH2,
CACNA1H, PDLIM3, DMWD, KIF7, LOXL1, ANTXR2, DLGAP4, CUEDC1, ACTG2, HES4, DIAPH2, IGHMBP2, PPP1CB, LAMB2, ROR2, HACD1, WDR1, CPXM2, TBC1D1, SOD3, SLAIN2, EOGT, SMC2-DT, LZTS2, TUBB6,
IRAG1, RAB23, ITGA1, ADARB1, PCDHB15, KLHL21, TPM1, SYNPO2, PTGIS, TTC23, HAND2, KCNMA1, HSPB8, RDH14, ADAMTSL3, LRRFIP1, SVIL, USP3-AS1, GJC1, INPP5A, DUSP3, PLN, PPP1R12B, DES, INAFM2,
DACT3, MITF, PPP1R12C, PDE3A, DPYSL3, SACS-AS1, TNS1, LINC00689, NIBAN1, DHX35, CRIP2, PRUNE2, SNAPC2, GLIS2, RNF216-IT1, NEXN, FYCO1, CALD1, TMOD1, RRAS, CFL2, SERTAD3, PELO, CAVIN3, SGCD,
CD151, SYDE2, SPOP, MAP3K20, ITGA7, AOPEP, ARID5A, DORIP1, KPNA6, TEAD2, TSPAN18, FAM20B, CSPG4, CCDC102A, DVL3, PDZRN3, CLIC4, COPZ2, FBXL22, MRGPRF-AS1, GPC4, ZEB1, HSPG2, BAG2, FILIP1L,
ZNF71, ARHGAP10, ALDH1B1, MRGPRF, FLNC, PTGFRN, CNN1, ACTN1-DT, AVEN, RNF216, MAF1, GRK5, HS1BP3, OPN1SW, MEF2D, RASSF3, STK38L, C1QTNF7, TAGLN, DNAJB5, SLC12A4, ILK, CACNA1C, ATP2B4, MYH11,
ACOT9, LDLRAD2, FBXL12, SSC5D, MYLK, RTL8B, BMPR1A, NXN, METTL24, DOK7, SGCA, TOR1AIP1, TAF5L, PARVA, PPP1R14A, MBNL1-AS1, MAFK, AMOTL1, PALLD, RBPMS, SRF, DMPK, HOXA3, SLC2A4, GPR20,
LATS2, SELENOM, PRDM11, CZIB, SSPN, MYADM, SYDE1, KCTD10, WWTR1, BTC, HSPB7, SLX9, MARVELD1, RTL3, MXRA7, TNRC18, VEZF1, MUS81, EML1, CCDC69, LARGE1, KCNMB1, CAVIN1, C8orf88, SETBP1,
KCNQ4, MBNL1, DSTN, PDLIM7, FGFR1, MYOCD, FILIP1, ACTA2, ACTA2-AS1, CACNA1C-AS1, SIVA1, LINC01278, ACTN1, PDLIM4, MAP3K20-AS1, LTBP1, COL4A2, COL21A1, TPM2, RAMP1, EMILIN1, CCDC107, EFEMP2, FLNC-AS1, KANK2,
TGFB1I1, FERMT2, A4GALT, SCMH1, COL4A6, EMD, SLC4A7, ARHGEF25, S1PR3, LIMS2, RRP8, NTN1, ESYT2, SPEG, EHBP1L1, TNFSF12, RASL12, LPP, LMOD1, PRKG1, TNFRSF12A, COL4A5, MTCP1, TES, FOXP1
